Organism: Xenopus tropicalis
Source: Alliance of Genome Resources disease annotations
Evidence codes: IEA electronic annotation

Associated genes (1):
- ush1c (USH1 protein network component harmonin): implicated via orthology, IEA based on USH1C (Hsa), Ush1c (Mmu)

Disease: Usher syndrome type 1C
An Usher syndrome type 1 that has material basis in homozygous or compound heterozygous mutation in the USH1C gene on chromosome 11p15.
Identifier: DOID:0110830
Synonyms: USH1C; Usher syndrome, Acadian variety; Usher syndrome type I Acadian variety; Usher syndrome type IC
Parent terms: is a Usher syndrome type 1
